negative regulation of fatty acid biosynthetic process (GO:0045717)
Mus musculus, miEAA, GO Annotations indirect mature

microRNAs (60):
mmu-miR-466a-5p mmu-miR-1970 mmu-miR-497a-5p mmu-miR-181a-5p mmu-miR-29b-3p mmu-miR-24-2-5p mmu-miR-511-3p mmu-miR-463-3p mmu-miR-16-5p mmu-let-7b-5p mmu-miR-503-5p mmu-miR-344d-3p mmu-miR-322-5p mmu-miR-24-3p mmu-miR-466o-3p mmu-miR-466m-3p mmu-miR-466j mmu-miR-410-3p mmu-miR-29c-3p mmu-miR-466h-5p mmu-miR-3102-3p mmu-miR-466f-3p mmu-miR-344e-3p mmu-miR-1187 mmu-miR-149-5p
mmu-miR-136-5p mmu-miR-329-3p mmu-miR-362-3p mmu-miR-377-3p mmu-miR-669m-5p mmu-miR-466i-5p mmu-miR-466l-5p mmu-miR-467h mmu-miR-466q mmu-miR-466m-5p mmu-miR-374c-5p mmu-miR-29a-3p mmu-miR-677-5p mmu-miR-195a-5p mmu-miR-466d-5p mmu-miR-466f-5p mmu-miR-30e-5p mmu-miR-374b-5p mmu-miR-466f mmu-miR-19b-3p mmu-miR-34a-5p mmu-miR-15a-5p mmu-miR-466p-5p mmu-miR-1907 mmu-miR-466e-5p
mmu-miR-128-3p mmu-miR-15b-5p mmu-miR-466n-5p mmu-miR-9-5p mmu-miR-467e-5p mmu-miR-1894-3p mmu-miR-96-5p mmu-miR-466k mmu-miR-369-3p mmu-miR-599
